Organism: Mus musculus
Source: RegNetwork

Targets (184):
4921509C19Rik, 9330159F19Rik, Acrbp, Adam11, Adamts13, Adcy1, Adcy2, Adora3, Afg3l1, Agpat1, AI837181, Ankrd46, Ap4e1, Arf3, Arhgap44, Arpp21, Atl1, Atp4a, AU022751, BC018242, BC051142, BC055324, BC057079, C130026L21Rik, C130073F10Rik,
C9orf72, Cenpt, Chpf2, Clca1, Cldn11, Clec2m, Clta, Cpeb2, Creld1, Csde1, Ctnnd1, Cux1, Dcun1d5, Dedd, Dennd2d, Dusp14, Enpep, Enpp2, Epha7, Fam32a, Farsb, Fnta, Fos, Frmd3, Galnt14,
Galnt5, Gan, Gap43, Gmeb1, Gphb5, Grina, Grm5, Hdac6, Hectd1, Herc4, Hnrnph1, Hoxd10, Hspa2, Hspb2, Igsf1, Igsf9, Il11, Il21r, Insc, Itga2b, Jph3, Kbtbd2, Kdm3b, Klhl13, Lbp,
Lcor, Lgr5, Lhx4, Lmod2, Lst1, Map1lc3a, Map7d1, Med8, Megf11, Mfn2, Mlf2, Mreg, Mrpl51, Mstn, Mucl3, Nbea, Ndufa6, Nefm, Nono, Nr1d2, Nr3c1, Nrbf2, Nrsn1, Ntng1, Ntpcr,
Odz2, Paip2, Parp16, Pdzd2, Pex3, Phf8, Phox2b, Pkd2, Pld3, Ppp1r3c, Ppp3cc, Ppp4r1, Prl, Prmt2, Procr, Pros1, Psd3, Psma1, Psmd11, Psph, Ptges3, Rab38, Rab9, Rai2, Ralgds,
Rbm19, Rbm33, Rcbtb1, Rcc2, Rela, Rgs9, Rnf215, Rnf38, Rph3a, Ryk, Sbno1, Scamp1, Sec11a, Septin10, Serf1, Shfl, Shprh, Slc13a3, Slc33a2, Slc37a2, Slc49a4, Smad6, Spag11a, Srgap3, Srsf11,
St8sia3, Stau2, Stmn2, Tbc1d17, Tbx19, Tceal5, Tfdp2, Tgfbi, Thap11, Timeless, Tinag, Tlcd1, Tmco5b, Tmem198, Tmem26, Tmod1, Tnpo2, Ttc9c, Ubac2, Ube2e2, Uhmk1, Usp18, Usp38, Vma22, Vxn,
Wapl, Wdr73, Wsb2, Ypel3, Zfhx4, Zfp142, Zic4, Zmym4, Zmynd8

Regulator: mmu-miR-500-3p
